pertussis
Homo sapiens, Harmonizome dataset GeneRIF Biological Term Annotations

A respiratory infection caused by BORDETELLA PERTUSSIS and characterized by paroxysmal coughing ending in a prolonged crowing intake of breath.. A respiratory system infectious disease that is caused by bacteria of the genus Bordetella characterized by a prolonged, high-pitched, deeply indrawn breath (whoop). The bacterium Bordetella pertussis causes a highly contagious form of whooping cough, and a milder disease is caused by Bordetella parapertussis.|A commensal Alcaligenaceae infectious disease and is_a respiratory system disease that is caused by bacteria of the genus Bordetella characterized by a prolonged, high-pitched, deeply indrawn breath (whoop). The bacterium Bordetella pertussis causes a highly contagious form of whooping cough, and a milder disease is caused by Bordetella parapertussis. (Experimental Factor Ontology, EFO_0000650)

Set type: biological term
Association: gene-biological term associations from literature-supported statements describing functions of genes
Measurement: association by literature curation

Genes (43):
- ARR3 (arrestin 3)
- CALM1 (calmodulin 1)
- CASR (calcium sensing receptor)
- CCL2 (C-C motif chemokine ligand 2)
- CCL22 (C-C motif chemokine ligand 22)
- CCR1 (C-C motif chemokine receptor 1)
- CD247 (CD247 molecule)
- CD8A (CD8 subunit alpha)
- CFH (complement factor H)
- CGB3 (chorionic gonadotropin subunit beta 3)
- CXCL8 (C-X-C motif chemokine ligand 8)
- CXCR6 (C-X-C motif chemokine receptor 6)
- FPR2 (formyl peptide receptor 2)
- GNB3 (G protein subunit beta 3)
- GRK2 (G protein-coupled receptor kinase 2)
- HCAR2 (hydroxycarboxylic acid receptor 2)
- ICAM1 (intercellular adhesion molecule 1)
- IL10 (interleukin 10)
- IL23A (interleukin 23 subunit alpha)
- IL6 (interleukin 6)
- IRAK1 (interleukin 1 receptor associated kinase 1)
- ITGA5 (integrin subunit alpha 5)
- ITGAL (integrin subunit alpha L)
- ITGAM (integrin subunit alpha M)
- ITGB2 (integrin subunit beta 2)
- LACRT (lacritin)
- MAPK1 (mitogen-activated protein kinase 1)
- MAPK3 (mitogen-activated protein kinase 3)
- NRAS (NRAS proto-oncogene, GTPase)
- PDGFRB (platelet derived growth factor receptor beta)
- PIK3CG (phosphatidylinositol-4,5-bisphosphate 3-kinase catalytic subunit gamma)
- PSEN1 (presenilin 1)
- PTAFR (platelet activating factor receptor)
- PTGIR (prostaglandin I2 receptor)
- RELA (RELA proto-oncogene, NF-kB subunit)
- SAA1 (serum amyloid A1)
- SERPING1 (serpin family G member 1)
- STAT1 (signal transducer and activator of transcription 1)
- STAT3 (signal transducer and activator of transcription 3)
- TIMP1 (TIMP metallopeptidase inhibitor 1)
- TLR4 (toll like receptor 4)
- TOLLIP (toll interacting protein)
- UMOD (uromodulin)
